PSMA3
Homo sapiens, Enrichr library huMAP

Set type: proteins that physically interact with the named protein or belong to its complex
Resource: http://proteincomplexes.org/

Genes (9):
PSMG2, PSMB9, PSMB10, PSME2, PSMB3, FBXO7, PSME1, PSME4, PSMB1
